Kinase: DYRK2 (dual specificity tyrosine phosphorylation regulated kinase 2)
Species: Homo sapiens
Database: KEA3, ARCHS4.coexp library
Content: genes co-expressed with the kinase across public RNA-seq samples

Co-expressed genes (300):
TATDN2, GPR174, ZC3H11A, SETX, PHGR1, SP1, PTAR1, ETS1, MAP3K2, CREBBP, MED13, IQGAP1, CD3E, NLRC5, SYNE2, IGLVI-38, EVL, CYTH1, MED13L, CLIC5, TRRAP, GVINP1, HERC1, MYO1A, GPA33,
TSPAN31, MOGAT2, ARHGEF18, GIMAP8, ZBTB44, IL7R, SESN3, LGALS4, VPS13C, AKAP13, RBL2, TAP2, ZDHHC20, WIPF1, GRPEL2, SLC38A1, WDR82, BTNL8, SMAD4, KLF12, NOP53, SOS2, ATP8B2, BIRC6, SPCS3,
MTTP, CPSF6, LBH, HNF4G, E2F3P1, TAOK1, MGAM, SATB1, MEX3C, RBM12B, SUB1P4, SMG1, CDHR2, GIMAP1, NSD1, TCF7, IGF2R, PRR15L, DEFA6, ERAP1, TMC6, SUN2, ZZEF1, TMEM204, SMCR8,
CDKN1B, RAPGEF6, CELF2, CNOT1, CLCA1, FCMR, MCL1, SSH2, STK10, SI, ATM, SETD1B, ARHGAP30, ZNF24, TM4SF20, CHP2, BCL11B, BTN3A3, VPS13A, NLRP6, TPT1, DENND11, GUCA2A, GRK2, CPO,
CD247, NIN, DOCK2, TRIP12, RASAL3, FABP6, DICER1, GIMAP6, KLF2, SLC6A19, SEL1L, FEM1B, PLCL2, DOCK8, OGT, PANK3, GIMAP1-GIMAP5, PTP4A2, CTDSP2, PTPRJ, SPOCK2, ADD3, ACTR2, ARHGEF1, KDM7A,
ITGAL, PDE7A, APOL6, USP34, HIVEP2, ANO9, RIC1, PTBP3, PPP4R3A, GPRIN3, XPNPEP2, CD7, ISY1-RAB43, OSBPL8, BTNL3, CD6, DDX6, OBSCN, NR2C2, EEIG1, SNRK, DOCK10, XPOT, RESF1, ADGRG7,
KRT20, FYB1, IL10RA, TMEM63A, RPS6KA3, BCL2, CEP120, SCAF11, KHNYN, SCAF8, TBC1D2B, IL16, SLC10A2, KDM2A, PCNX1, KLF13, TMC8, FOXN3, TXNIP, RASA3, CARMIL2, GUCY2C, SEPTIN9, EMB, RNF213,
RAPGEF1, XRN1, STAT5B, TBC1D10C, EDAR, CDHR5, RASGRP1, TMIGD1, GPBP1L1, TRAPPC10, SLC5A1, MLLT6, AKNA, PLS1, DUSP16, MEP1B, TASOR, CES2, DOCK11, SEMA4D, CD48, EHBP1L1, HLA-B, ZAP70, CYLD,
CD28, EIF4B, BTN3A1, SMCHD1, ALDOB, TTN, HIPK1, TSPAN8, ADAM10, MBNL1, MACF1, ARHGAP45, ACE2, EPB41, PIK3CD, CHD3, MCM9, DDX17, IKZF1, PAG1, FBXL3, ZBTB37, MAP3K1, RIPOR2, ATP11B,
FAM53B, CARD11, MEP1A, RASGRP2, VPS13D, MUC17, PPTC7, DENND2D, GIMAP4, SF3B1, UHMK1, JADE2, RNF169, UGGT1, SORL1, CAB39, INPP4A, SPG11, PLCG1, HIPK3, ITK, TC2N, NUFIP2, UTRN, SLC7A6,
FABP2, TRANK1, TNKS2, ADAMDEC1, MUC13, CDH17, NLRC3, GNA13, TCF20, AHNAK, MARF1, PPP4R3B, MSL2, ESYT2, FYCO1, PPP1CC, STRN, TM9SF3, HLA-A, SPATA13, USP3, DPEP1, ERBIN, KAT6A, XPO4,
PLEKHA2, LEF1, DYRK1A, USP24, PBXIP1, ADCY7, SLC10A6, STK4, MISP, FAM78A, ENPEP, SVIL, SNX18, MGAT4A, TEP1, ELK4, SP3, PTPRC, RASSF3, CCDC88C, BLTP1, STAT6, LNPEP, SLFN5, PEBP1P3
